# Lpar3

Organism: Mus musculus
Source: miEAA, miRTarBase mature

microRNAs (10):
mmu-miR-30a-5p, mmu-miR-30d-5p, mmu-miR-30c-5p, mmu-miR-384-5p, mmu-miR-30e-5p, mmu-miR-882, mmu-miR-298-5p, mmu-miR-30b-5p, mmu-miR-185-5p, mmu-miR-3473a
